# adrenal carcinoma

Organism: Rattus norvegicus
Source: Rat Genome Database disease ontology annotations
Evidence codes: ISO sequence orthology

An adrenal cancer that is located in the cortex (steroid hormone-producing tissue) of the adrenal gland and that has material basis in abnormally proliferating cells derives from epithelial cells.

Genes annotated directly (1):
- Ptn (pleiotrophin): ISO PMID:1464602

Identifier: DOID:3950
Synonyms: carcinoma of the adrenal gland
Parent terms: is a carcinoma; is a adrenal gland cancer
